PBX2 (PBX homeobox 2)
Homo sapiens, ChEA3 tissue library, other lower GI

Content: genes co-expressed with the factor in samples of this tissue

Co-expressed genes (300):
ATXN2L, MBD1, MAU2, NPIPA1, RUSF1, SEPTIN8, HNRNPL, ZC3H7B, CTDSP2, HNRNPUL2-BSCL2, SLC35E2B, ZNF384, SUN1, KMT2D, AC138969.4, LDB1, CRAMP1, EEF2, CASC3, CHTF8, BCL2L2, CNOT12, KDM5C, SEC24C, USP19,
MLLT6, SENP3, ARHGEF11, MAST2, CPSF7, LENG8, DCAF8, PRRC2B, HNRNPA1, RP11-958N24.1, CALCOCO1, RPL23AP42, AGRN, BRD1, FAM168B, DDX42, RP11-1212A22.4, ACIN1, GPR107, SRCAP, ARAP1, TFDP1, PNMA1, MAML1, MPRIP,
PHF2, PLCG1, PRRC2A, PEX5, TSPOAP1, GSE1, APH1A, WDR6, CICP14, HNRNPUL2, TAOK2, ARHGEF17, GNB1, ISY1-RAB43, TRPC4AP, PYGO2, GANAB, PKD1P1, CCAR2, SRSF9, TMEM184B, ADD1, DIDO1, AKAP17A, DVL3,
EP400, NUMA1, SNX1, SF3A1, KHNYN, STAT5B, LRIG1, SYNGAP1, RGP1, DHX38, GCN1, FAM168A, RBBP7, GABBR1, LSM14B, PHC1, SKI, ADCY6, SNRNP70, ACTG1, INTS3, ZMIZ1, DLST, SRRM2, U2AF2,
HERC2P2, MLLT1, MINK1, ANKRD52, APP, SUN2, RAI1, KB-1269D1.8, RBM15B, ATXN7L3B, DAB2IP, PI4KA, LARP1, MAT2A, RCC2, TENT4A, RTL6, POLG, PARP1, SNRNP200, POM121, EWSR1, RP11-1212A22.1, ARHGEF7, NCSTN,
ZFTA, PABPC1, SLC39A7, WASH5P, RP11-45M22.4, PCNX3, ZNF512B, NYNRIN, MAN2C1, UBE2Q1, DDX39B, ACLY, REPIN1, NINL, TTYH3, OR13E1P, KCTD15, KLF13, EHBP1L1, USP22, ASXL1, ERLIN1, STX16, GNG8, CHD3,
NRBP2, RNF44, QRICH1, SIN3B, UBE2Z, ADGRA2, SETD1B, EPHB4, PIEZO1, ATXN1L, BRPF3, AKAP8L, NISCH, OBSCN, SBF1, CALML6, ZNF740, TMEM248, PRPF8, HNRNPF, RPA1, TSC22D1, ANKFY1, RP11-22B23.2, ARID1A,
UBA1, YWHAH, CTTN, SREBF2, CUL7, WASHC2C, FZD1, GTPBP2, COL16A1, NEK9, COL6A1, CYFIP1, RP11-206L10.2, ERGIC1, PKD1, KLC2, TXNDC5, H6PD, NDST1, LTBP4, RP11-434D2.10, CMTR1, ARHGEF1, EMILIN1, FAM219A,
MEGF8, ABL1, MCM3AP, CHMP4B, EIF4G1, CASKIN1, KHSRP, ENGASE, PAN2, BAHCC1, HDGF, TNRC18, NCOA5, INPPL1, TET3, RP4-669L17.8, UNC119B, NEO1, SF1, CICP3, DDX23, CTC-281F24.5, TAF15, PTPRS, KDM2A,
DMPK, INPP5A, MTA1, TSNARE1, ABCA2, AKT1, AMFR, CS, FLII, SRPRA, MORC2, TBC1D9B, DCAF7, UBP1, TRIM25, FAM120A, LAMB2, ITPR3, MKRN1, ADAM33, CTC-435M10.3, LZTS2, SRSF5, BCL9, SMG5,
RAVER1, MATCAP1, INPP5E, EIF2AK1, IST1, AC096582.9, RP5-1061H20.3, MAN2A2, SUPT6H, VANGL2, ZNF862, TMEM94, TBC1D2B, COL27A1, CUL4A, DCAF5, ADAR, CLSTN3, PKD1P6, CDK9, MARCHF8, RP11-350J20.9, OSBP, NYAP1, BCL9L,
IRF2BP2, GOLGA2P3Y, TSPAN17, TGOLN2, RAF1, FAM156A, KDM3B, TM9SF4, MTA2, ANAPC2, HDAC3, HIRA, RAB5B, MFN2, WDR1, FAM219B, TATDN2, TMEM278, NOP9, DAAM2, TRAPPC14, RP1-300I2.2, CYTH3, CRKL, MIB2
